Organism: Mus musculus
Source: CellMarker 2.0
Tissue: Kidney
Condition: Transcription Factor Wilms Tumor 1

Marker genes (4):
- Foxd1 (forkhead box D1): experiment (PMID 32715478)
- Aldh1a2 (aldehyde dehydrogenase family 1, subfamily A2): experiment (PMID 32715478)
- Pdgfra (platelet derived growth factor receptor, alpha polypeptide): experiment (PMID 32715478)
- Sfrp1 (secreted frizzled-related protein 1): experiment (PMID 32715478)

Cell type: Renal stromal cell, Kidney, Transcription Factor Wilms Tumor 1
Papers: Expansion of the renal capsular stroma, ureteric bud branching defects and cryptorchidism in mice with Wilms tumor 1 gene deletion in the stromal compartment of the developing kidney. The Journal of pathology 2020 (PMID 32715478)
